Organism: Caenorhabditis elegans
Source: Gene Ontology annotations
Aspect: molecular function
Evidence codes: IBA biological aspect of ancestor; IDA direct assay; IPI physical interaction

Genes annotated directly (5):
- syg-2 (Nephrin;Synaptogenesis protein syg-2): enables, IPI with syg-1 PMID:15035988; IBA
- unc-44 (AO66 ankyrin;Ankyrin-2;Trans-sialidase;UNC-44;ZU5 domain-containing protein): enables, IPI with sax-7 PMID:18791240
- stn-2 (PDZ domain-containing protein): enables, IPI with sax-7 PMID:18791240
- syg-1 (Ig-like domain-containing protein;Synaptogenesis protein syg-1): enables, IPI with syg-2 PMID:15035988; IBA
- unc-112 (Protein unc-112): enables, IDA PMID:10893272

Genes annotated directly: enables, IBA (7):
igcm-1 igcm-2 cdh-3 erm-1 F26E4.7 zoo-1 cdh-10

Further genes annotated to more specific terms (21):
- bar-1 (Beta-catenin/armadillo-related protein 1)
- casy-1 (Calsyntenin C-terminal domain-containing protein;Secreted calsyntenin-1)
- ctn-1 (Alpha-catulin)
- dec-7 (Defecation cycle abnormal dec-7)
- dgn-1 (Dystroglycan 1)
- dgn-2 (Peptidase S72 domain-containing protein)
- hmp-1 (Alpha-catenin-like protein hmp-1;Vinculin)
- hmp-2 (Armadillo/beta-catenin-like repeat protein;Beta-catenin-like protein hmp-2)
- igcm-3 (Ig-like domain-containing protein)
- jac-1 (Fibronectin type-III domain-containing protein;Juxtamembrane domain-associated catenin)
- ncam-1
- nfm-1 (FERM domain-containing protein)
- pat-3 (Integrin beta pat-3)
- pat-4 (Integrin-linked protein kinase homolog pat-4)
- rig-3 (Neuronal immunoglobulin domain-containing protein rig-3)
- rig-6 (Contactin rig-6)
- tln-1 (FERM domain-containing protein;I/LWEQ domain-containing protein;Talin central domain-containing protein)
- wrm-1 (Armadillo repeat-containing protein wrm-1)
- zig-1 (Zwei Ig domain protein zig-1)
- zig-11 (Ig-like domain-containing protein)
- zig-3 (Zwei Ig domain protein zig-3)

GO term: cell adhesion molecule binding
Binding to a cell adhesion molecule.
Identifier: GO:0050839
Synonyms: CAM binding
Parent terms: is a protein binding
Child terms with annotated genes: integrin binding (5); cadherin binding (6); cell adhesion mediator activity (11)
